Phenotype: cell cycle slow early emb
Species: Caenorhabditis elegans
Database: WormBase phenotype annotations
Description: Embryos take longer to divide during the first and second cell divisions.
Identifier: WBPhenotype:0001119
Parent terms: is a retarded heterochronic variations; is a absolute cell cycle timing defective early emb

Genes whose perturbation gives this phenotype (50):
- apn-1 (Apurinic-apyrimidinic endonuclease): (RNAi) WBPaper00035564
- arl-8 (ADP-ribosylation factor-like protein 8B): (RNAi) WBPaper00054484
- atad-3 (ATPase family AAA domain-containing protein 3): (RNAi) WBPaper00005599
- B0261.5 (uncharacterized protein): (RNAi) WBPaper00054484
- B0261.6 (DUF4015 domain-containing protein;DUF4968 domain-containing protein): (RNAi) WBPaper00054484
- bub-3 (Mitotic checkpoint protein bub-3): (RNAi) WBPaper00032463
- cdk-1 (Cyclin-dependent kinase 1): (RNAi) WBPaper00005599
- cin-4 (DNA topoisomerase-like protein cin-4): (RNAi) WBPaper00005599
- cyb-3 (G2/mitotic-specific cyclin-B3): (RNAi) WBPaper00005599
- dut-1 (dUTP diphosphatase): (RNAi) WBPaper00005599
- dyrb-1 (Dynein light chain roadblock): (allele) WBPaper00030897
- F33D11.10 (RNA helicase): (RNAi) WBPaper00005599
- hcp-1 (HoloCentric chromosome binding Protein): (RNAi) WBPaper00032463
- hcp-2 (HoloCentric chromosome binding Protein): (RNAi) WBPaper00032463
- hel-1 (Spliceosome RNA helicase DDX39B homolog): (RNAi) WBPaper00005599
- ify-1 (Securin-like protein): (RNAi) WBPaper00005599
- klp-7 (Kinesin-like protein): (RNAi) WBPaper00032463
- let-363 (Target of rapamycin homolog): (RNAi) WBPaper00054484
- lrr-1 (PIF1/LRR1 pleckstrin homology domain-containing protein): (RNAi) WBPaper00005599
- mcm-7 (DNA replication licensing factor MCM7): (RNAi) WBPaper00005599
- memi-3 (MEiosis-to-MItosis transition associated): (RNAi) WBPaper00005599
- npl-4.1 (Nuclear protein localization protein 4 homolog 1): (RNAi) WBPaper00005599
- npl-4.2 (Nuclear protein localization protein 4 homolog 2): (RNAi) WBPaper00005599
- nsun-1 (26S rRNA (cytosine-C(5))-methyltransferase nsun-1): (RNAi) WBPaper00005599
- nud-1 (Nuclear migration protein nudC): (RNAi) WBPaper00005599
- pcn-1 (Proliferating cell nuclear antigen): (RNAi) WBPaper00005599
- plk-1 (Serine/threonine-protein kinase plk-1): (RNAi) WBPaper00005599
- pri-1 (DNA primase small subunit): (RNAi) WBPaper00005599
- pri-2 (DNA primase large subunit): (RNAi) WBPaper00005599
- puf-3 (PUM-HD domain-containing protein): (RNAi) WBPaper00005599
- pygl-1 (Alpha-1,4 glucan phosphorylase): (RNAi) WBPaper00005599
- rack-1 (Small ribosomal subunit protein RACK1): (RNAi) WBPaper00034709
- ran-1 (GTP-binding nuclear protein ran-1): (RNAi) WBPaper00005599
- rfc-1 (Replication factor C subunit 1): (RNAi) WBPaper00005599
- rnr-1 (Ribonucleoside-diphosphate reductase large subunit): (RNAi) WBPaper00005599
- rnr-2 (Ribonucleoside-diphosphate reductase small chain): (RNAi) WBPaper00005599
- rpa-1 (putative replication factor A 73 kDa subunit): (RNAi) WBPaper00005599
- rpb-11 (putative DNA-directed RNA polymerase II subunit RPB11): (RNAi) WBPaper00005599
- rpn-3 (26S proteasome non-ATPase regulatory subunit 3): (RNAi) WBPaper00005599
- san-1 (BUB1 N-terminal domain-containing protein): (RNAi) WBPaper00032463
- sas-6 (Spindle assembly abnormal protein 6): (RNAi) WBPaper00032463
- sds-22 (Protein phosphatase 1 regulatory subunit SDS22 homolog): (RNAi) WBPaper00005599
- sgo-1 (Shugoshin): (RNAi) WBPaper00032463
- syf-1 (Pre-mRNA-splicing factor SYF1): (RNAi) WBPaper00005599
- top-2 (DNA topoisomerase 2 top-2): (RNAi) WBPaper00005599
- uba-1 (E1 ubiquitin-activating enzyme): (allele) WBPaper00032030
- W07E6.5 (G_PROTEIN_RECEP_F2_4 domain-containing protein): (RNAi) WBPaper00005599
- ZK1127.5 (putative RNA 3'-terminal phosphate cyclase-like protein): (RNAi) WBPaper00005599
- zyg-1 (putative serine/threonine-protein kinase zyg-1): (RNAi) WBPaper00032463
- zyg-11 (Early embryogenesis protein zyg-11): (RNAi) WBPaper00005599
